DACARBAZINE
Homo sapiens, Enrichr library DGIdb Drug Targets 2024

Set type: protein targets of a drug or compound
Resource: https://dgidb.org/

Genes (10):
- BAX (BCL2 associated X, apoptosis regulator)
- CXCL8 (C-X-C motif chemokine ligand 8)
- CYP1A2 (cytochrome P450 family 1 subfamily A member 2)
- CYP2C19 (cytochrome P450 family 2 subfamily C member 19)
- CYP2C9 (cytochrome P450 family 2 subfamily C member 9)
- CYP2D6 (cytochrome P450 family 2 subfamily D member 6 (gene/pseudogene))
- CYP3A4 (cytochrome P450 family 3 subfamily A member 4)
- FN1 (fibronectin 1)
- PLAU (plasminogen activator, urokinase)
- POLA2 (DNA polymerase alpha 2, accessory subunit)
